Organism: Macaca mulatta
Source: Gene Ontology annotations
Aspect: biological process
Evidence codes: IEA electronic annotation

Genes annotated directly: involved in, IEA (7):
APPL1, APPL2, BCAR1, HGF, LGMN, NRP1, VIL1

GO term: cellular response to hepatocyte growth factor stimulus
Any process that results in a change in state or activity of a cell (in terms of movement, secretion, enzyme production, gene expression, etc.) as a result of a hepatocyte growth factor stimulus.
Identifier: GO:0035729
Synonyms: cellular response to HGF stimulus
Parent terms: is a response to hepatocyte growth factor; is a cellular response to growth factor stimulus
